Organism: Bos taurus
Source: Gene Ontology annotations
Aspect: biological process
Evidence codes: IEA electronic annotation; ISS sequence or structural similarity

Genes annotated directly (1):
- ID2 (inhibitor of DNA binding 2): involved in, ISS; IEA

Further genes annotated to more specific terms (1):
- FOXB1 (forkhead box B1)

GO term: mammary gland alveolus development
The progression of the mammary gland alveolus over time, from its formation to its mature state. The mammary gland alveolus is a sac-like structure that is found in the mature gland.
Identifier: GO:0060749
Parent terms: is a animal gross anatomical part developmental process; part of mammary gland lobule development
Child terms with annotated genes: epithelial cell differentiation involved in mammary gland alveolus development (2)
